Organism: Escherichia coli K-12
Source: Gene Ontology annotations
Aspect: biological process
Evidence codes: IBA biological aspect of ancestor; IDA direct assay; IEA electronic annotation; IMP mutant phenotype

Genes annotated directly (1):
- cca (fused CCA tRNA nucleotidyltransferase/phosphohydrolase): acts upstream of or within, IMP PMID:342706; IDA PMID:3516995; IMP PMID:4597452 | involved in, IEA; IBA

GO term: tRNA 3'-terminal CCA addition
Post-transcriptional addition of the terminal 3' CCA sequence to a tRNA which does not encode this sequence within the primary transcript. CCA addition proceeds by the sequential addition of CTP, CTP, and then ATP to the 3' end of the tRNA, yielding a diphosphate with each nucleotide addition.
Identifier: GO:0001680
Parent terms: is a tRNA 3'-end processing
